Organism: Mus musculus
Source: Gene Ontology annotations
Aspect: biological process
Evidence codes: IEA electronic annotation; ISO sequence orthology; ISS sequence or structural similarity

Genes annotated directly (2):
- Mettl16 (methyltransferase 16, N6-methyladenosine): involved in, ISS; IEA; ISO
- Mettl4 (methyltransferase 4, N6-adenosine): involved in, ISS; ISO

GO term: snRNA (adenine-N6)-methylation
The posttranscriptional N6-methylation of an adenine residue in an snRNA molecule.
Identifier: GO:0120049
Parent terms: is a snRNA modification
